Organism: Danio rerio
Source: Gene Ontology annotations
Aspect: biological process
Evidence codes: IBA biological aspect of ancestor; IEA electronic annotation

Genes annotated directly (1):
- adat2 (adenosine deaminase tRNA specific 2): involved in, IEA; IBA

GO term: tRNA wobble adenosine to inosine editing
The process in which an adenosine at position 34 of a tRNA is post-transcriptionally converted to inosine. The wobble nucleoside of the tRNA sequence  (position 34) corresponds to the first position of the anticodon.
Identifier: GO:0002100
Parent terms: is a tRNA wobble base modification; is a adenosine to inosine editing
